Organism: Saccharomyces cerevisiae S288C
Source: Gene Ontology annotations
Aspect: biological process
Evidence codes: IBA biological aspect of ancestor; IDA direct assay; IEA electronic annotation; IGI genetic interaction; IMP mutant phenotype

Genes annotated directly (6):
- DCN1 (NEDD8 ligase DCN1): involved in, IDA PMID:15988528; IGI with RRI1 PMID:15988528; IMP PMID:15988528; IDA (has input CDC53) PMID:18206966; 1 more
- RUB1 (NEDD8 family protein RUB1): involved in, IDA PMID:9531531; IGI with CDC53 PMID:9531531; IGI with CDC34 PMID:9531531; IDA PMID:9545234; 1 more
- SKP1 (SCF ubiquitin ligase subunit SKP1): involved in, IGI with ULA1 PMID:9531531; IMP PMID:9531531
- UBA3 (NEDD8-activating protein UBA3): involved in, IDA PMID:9545234; IMP PMID:9545234; IBA; IEA
- UBC12 (NEDD8-conjugating protein UBC12): involved in, IDA PMID:9545234; IMP PMID:9545234; IBA; IEA
- ULA1 (Ula1p): involved in, IDA PMID:9545234; IMP PMID:9545234; IEA; IBA

Complexes and other annotated entities (1):
- UBA3-ULA1 E1 enzyme: involved in, IDA PMID:9545234

GO term: protein neddylation
Covalent attachment of the ubiquitin-like protein NEDD8 (RUB1) to another protein.
Identifier: GO:0045116
Synonyms: RUB1-protein conjugation
Parent terms: is a protein modification by small protein conjugation
